# Hydronephrosis

Organism: Homo sapiens
Source: Enrichr library GeDiPNet 2023
Set type: genes associated with a disease
Resource: http://gedipnet.bicnirrh.res.in/

Genes (192):
PTGER1, PRTN3, ACTG2, SETBP1, EBP, IARS1, KAT6B, BNC2, CDKN1C, ATRX, NRIP1, DYNC2H1, SIX1, NAA10, EHMT1, PGAP3, SMARCE1, CDC42, SOX11, B4GAT1, RBM10, MAP3K7, CHRM3, TAPT1, PIGN,
KRAS, MAP2K1, PIGQ, MKKS, C12orf57, LTBP4, SPART, KCNAB2, TBC1D24, ERBB3, ARID2, UBR1, USP9X, SOX17, WNT5A, LIG4, HPSE2, PIGY, PEX2, WDR35, MAP2K2, RAP1A, ARNT2, NXN, HOXD13,
PLD1, LRIG2, TBC1D20, POLR3A, ARID1B, OFD1, KCNMA1, CCBE1, ITGA6, GPC4, ARID1A, SOX9, SPG7, IFT80, SKI, FMN2, CTLA4, PEX14, GNB1, GEMIN4, RAB18, RAB3GAP1, FOXF1, CENPF, STRA6,
FRAS1, COG1, PEX16, TP63, PEX6, MAGEL2, WASHC5, NFIA, SEMA3E, ZIC3, NSUN2, PIGO, CCDC22, GRIA3, MYMK, RAB3GAP2, SMARCC2, CHST14, CPT2, RAP1B, ACTG1, CHD7, SHANK3, WFS1, BRAF,
TFAP2A, MYRF, ZEB2, PEX26, KCNMA1-AS1, PIGL, GATA6, POLE, PEX3, RAD51C, SMARCB1, KANSL1, PTGES, ACTB, PACS1, FGFR1, PIEZO2, PPP3CA, SALL4, PIGW, KIAA0753, IDH2, FLNA, GLI3, SPINK5,
HYLS1, CTNNB1, PEX11B, KDM6A, PEX13, PGAP2, DVL3, FREM2, PEX19, PEX5, NBN, SIX5, DYNC2I1, BCOR, B3GLCT, PIGV, DHCR7, TBX1, DPF2, GPC3, SHH, HLA-DPA1, EYA1, GATA3, DYNLT2B,
GABRD, PEX10, PORCN, PRDM16, ITGB4, SMARCA4, PEX12, RECQL4, KAT6A, KMT2D, COG7, RAB23, PTPN22, EGR1, MASP1, ASXL1, FGFR2, SOX4, RERE, PTGS2, PLEC, NSDHL, DVL1, CLCNKB, HLA-DPB1,
TBX15, ATP7A, PEX1, TRRAP, FANCB, APC, XDH, FLI1, DYNC2I2, TBX18, RNU4ATAC, NCAPG2, MBTPS2, ROR2, ARL3, CRTAP, CHN1
